surfactant homeostasis pathway
Homo sapiens, Rat Genome Database Pathway Ontology annotations

The processes and pathways involved in maintaining steady-state levels of surfactants, surface-active agents that reduce the surface tension of liquids.

Identifier: PW:0000423
Parent terms: is a homeostasis pathway
Child terms with annotated genes: altered surfactant homeostasis pathway (1)
Evidence codes: ISO sequence orthology; TAS traceable author statement

Genes annotated directly (2):
- ABCA3 (ATP binding cassette subfamily A member 3): TAS PMID:15985750
- SFTPD (surfactant protein D): ISO PMID:10666121
